Gene list: rRNA 3'-end processing (GO:0031125)
Species: Caenorhabditis elegans
Database: WormEnrichr library GO Biological Process 2018
Set type: genes annotated to a Gene Ontology biological process

Genes (11):
M02B7.2 exos-8 exos-2 rpsa-1 exos-3 eri-1 exos-9 rps-21 R02D3.8 crn-4 exos-7
